# GO0032525 somite rostral caudal axis specification

Organism: Rattus norvegicus
Source: miEAA, miRWalk GO mature

microRNAs (2):
rno-miR-29a-3p rno-miR-146a-5p
